# response to stimulus (part 1 of 2)

Organism: Homo sapiens
Source: Harmonizome dataset GO Biological Process Annotations 2015
Set type: biological process

Any process that results in a change in state or activity of a cell or an organism (in terms of movement, secretion, enzyme production, gene expression, etc.) as a result of a stimulus. The process begins with detection of the stimulus and ends with a change in state or activity or the cell or organism. (Gene Ontology, GO_0050896)

Genes (4521):
ILDR2, FGF19, EPC2, OR2W3, UGT1A4, CHST1, AICDA, ARPC5, GP5, NLGN3, DAP, PPAT, HLTF, CALCOCO2, VN1R1, UBA52, NKX3-1, HADH, ZC3HAV1, MAPKAPK3, SETD2, PRKCSH, CMPK2, HLA-DQB2, DPYSL3,
APOBEC3C, ACR, DDX41, CLCN6, NFE2L1, TRAF3, VRK2, CYLD, OGG1, PGF, IL12RB2, GHRL, SIRT4, MNAT1, CASP3, UBE2D3, NEUROD2, GPR83, CSF2RB, MICU1, RNASE6, POLG2, WDR48, TAB1, TNIP2,
PKN1, AXIN2, CADPS2, OR2A5, RPL39, TRPM3, IKBIP, FFAR4, OR6K6, ATP7A, CTNNA1, MUC1, FOXB1, CD55, GNAL, PVR, LEP, OR13C5, FZD10, ASGR1, OR1S1, POLR2E, BMPR2, TNK2, CCM2,
EIF2B1, STK25, TRIP12, OAS3, TNFAIP6, MASTL, BAD, PDE6G, CLN3, MCRS1, TRIM26, DHFR, OR2L13, SCO2, NR4A2, OR1L6, XPR1, RASGRP2, ULBP3, TAS2R5, RSAD2, TPO, OR2T5, MACF1, CDK9,
SLC39A5, EID3, TBX3, CAMK4, DTX3L, ABCA3, IL6ST, NPEPPS, OR5J2, B2M, IL7R, HLA-DPA1, CRISP3, SLITRK6, PIK3CD, NRAS, PDIA5, GABRA5, TFPI, AGTRAP, CCM2L, PCK2, PSEN2, TFAP2B, DCD,
IFT20, CTDSP2, ACAT1, MRGPRX1, ENG, FASLG, MAPK10, SCNN1B, GRIK2, ACTL6A, ITGAM, RBM22, YAP1, OR4K2, ACADS, TMC2, OR5D18, SP140, MAPK3, TPT1, ITGB1, CDKN2D, KLF4, RSRC1, KCNJ3,
CD8B, TMEM129, OR1D5, WIPI1, FGF16, SOST, MPST, POLR3B, GNAO1, APOBEC3H, UROS, ABCG8, CDC5L, FCGR1A, PNLIP, ADORA2B, TXNDC2, PSMB11, OR4C46, CREBZF, OR11G2, OR2T34, C7, USP47, GBA1,
NOS2, POU2F2, IL2, EDEM2, FOXN3, OAS2, OR6M1, AHR, CHCHD6, SETD7, MCL1, KCNIP2, HCN4, FANCI, SERPINE1, MYDGF, ZC3H8, WNT7B, ATP5F1D, NEFL, PRKAA2, IL4, TXNDC5, PSMD7, VGF,
CRH, FANCA, STAT1, KCNMB1, BPIFA2, CSF3R, OR2D2, OR4N5, MOAP1, F2, EXOSC4, GNG7, CCNA2, TSC22D2, MYOD1, CD300E, CUL7, OR6C3, H2BC11, RHBDD1, OTUB1, PIEZO2, IL1A, NCKAP1L, PIK3CA,
PDE6A, MUL1, CXCL10, DEFB116, LYZ, JMY, STK24, NCF2, OR11L1, NUPR1, GAPDH, UVSSA, SPINK4, DIAPH1, GUCA1B, OR10J1, CACNA2D4, HSPA4L, OR6V1, ZP3, GDF3, EEF1G, USP3, MCM7, CYBRD1,
SCUBE1, OR1J2, PER1, OR6B3, TSHB, NFATC3, NOL3, RPS6KA5, GADD45G, UMODL1, DEFB128, OR2K2, ALKBH2, CD14, MLC1, CRHR1, SMAD1, ALOX12, SLC2A1, CACNA1B, ERCC8, BMP4, PAK1, SRRT, RCSD1,
AREG, CR2, KCNA1, TUBB4B, MAPK11, IFNA17, OR10A7, OR51S1, GPR22, XAB2, CHRNA10, DEFB114, IL27RA, FFAR1, CA6, RNASE3, RNF4, SSTR5, TMEM145, RPS19, TMF1, KIR2DL1, CLSPN, OR4X1, HNF4A,
MT1G, SRP19, PPBP, SHPK, PDIA4, CD83, STK11, EXOSC9, PCARE, OR2D3, C3, FANCE, DSG2, ARNT, CXCL11, N4BP1, CARF, PAX4, TRRAP, IL33R, EME2, SCNN1A, SSTR3, JADE1, ANG,
PDCD1, ABL2, S100B, CBLB, FNDC5, SLFN11, DCLRE1B, ADAMTS13, UGT8, GPC6, TENT4A, IL16, NIPBL, IFITM5, FBXL3, WNT16, APOL3, YWHAE, POLR2G, TUSC2, YWHAZ, PSMD5, CALCA, KLF3, BAIAP2L1,
CEBPA, ATIC, VSIG4, USP19, UBA5, NBN, PLEKHB1, CHST4, NPTX1, OR52W1, UCHL1, IL7, E2F1, PICK1, OR11H2, SPATA18, GZMM, PSMD13, OR51V1, SEM1, ZFYVE26, SNRPN, OR2AG1, POLH, OR56A4,
FGR, AURKB, ALDOC, CASQ2, IL17C, OR1E1, PMS2, AFAP1L2, ALKBH3, LCE1D, DNAJC10, OR2S2, SRF, ATF3, MVP, FNIP1, IPO7, ZNF16, ATRX, ECSIT, SORBS1, KRT13, CCL26, ARF4, RGS9,
SPRTN, VAPB, GRM7, ARHGEF6, S1PR3, OR4L1, AKIRIN2, INO80E, MAP2K6, SWSAP1, ELANE, MAFA, DRD2, TLK1, PSMC5, OR7C1, FXN, UBE2W, CD274, TMEM109, GSN, OR5H2, CDK4, SLC29A1, NAT8,
CTH, OR2J2, RMI1, OR10K1, DEFB123, SLC30A9, PPP3R1, C1RL, GNG3, DNMT3B, DSC2, UBE2E2, BRSK2, HDAC2, MAP3K20, NMT1, CCNG1, COTL1, OR10V1, PIK3R1, FLT1, RNASEL, MAP2K4, PITPNM1, IL9,
RPTOR, AQP1, GSTO1, CYP1A1, MMP19, IL12A, MAP4K2, CCR7, PTGS1, SLC24A2, TTPA, ATG2A, BCO1, MAP4K3, AGER, ZFAND2A, SOD3, OR13C9, ANKS4B, DDIT3, HLA-E, PRF1, FOXP2, BAIAP2, LRAT,
CLEC5A, OR4F17, THAP12, FOXO3, BNIP3L, CACYBP, GOT1, CDK5RAP3, PDIA3, OR2B3, OMG, TGFB1I1, IL17F, VTCN1, LIFR, SAG, TCF7L2, HGF, DSPP, GPC5, BBS1, TGFB3, UBE2D1, PLK1, STXBP3,
ILF3, RBBP7, PPARGC1A, USP33, YJU2B, PSMB3, CEBPE, RPA4, KNG1, XBP1, DEFB133, MAPKAPK2, DROSHA, OR2H2, MAP2K5, NTRK3, EIF4EBP1, ADRB2, EPB41L5, SESN3, TFE3, PTAFR, OR14J1, ROBO2, EMX1,
DAGLA, RGS9BP, OPN5, ABCG5, PPP3CA, S100A13, EIF2B2, ULBP2, PDE8B, GTF2H1, CD40LG, TLR3, ACVRL1, TRIM35, DHX58, MAP3K5, NPM1, HERC5, CCL8, OR4K1, BRSK1, PGAP2, DHRS2, ERO1A, DSP,
OR52N1, DCPS, AP1S1, TOLLIP, CHRM2, NABP1, OR6Q1, AKR1B1, MDM2, SDC1, BTG2, TRIM31, CAB39, OR5AC2, OR51G1, TNFRSF11B, PDXP, CCR9, SUV39H2, TEC, SCAMP5, ZNF385A, DHX9, HLCS, CLRN1,
BANF1, GLRX2, ADSS1, LOXHD1, OR13C2, DMD, LMNA, GRM1, NLRP12, TEK, DVL3, MYH2, THEMIS2, CYP11B2, CD47, FER, SEH1L, OR2Z1, GUCY1A1, OR8A1, NDUFA12, PYDC1, DNA2, LAMTOR3, SYK,
CD1A, DUSP3, NLRC5, ZNF35, OSBPL7, GAB2, ATP13A2, RUVBL2, OGA, CTR9, NR1H4, F2R, PLAC8, HUS1, ABR, UBE2K, MMP25, TRDMT1, GH1, TDG, GNAT2, IKBKG, ADAM10, ANK2, UQCRC1,
E2F7, CCL11, NPR2, BPI, UFC1, GOT2, EEF1A1, NFAM1, JCHAIN, FRK, OR10A3, NR4A3, DRGX, RBPJ, OR5I1, CD207, AQP2, ID3, DEFB1, SKIL, IMMT, SMG1, OR1S2, MKKS, TNFRSF11A,
LY96, CDCA5, PSMD10, CHRNA9, IRF4, CEP63, UGT1A1, IL23A, PRSS3, PNKP, SORT1, SIPA1, TPR, ADCY1, C8G, ABTB2, RNF14, METAP1, HPRT1, IFITM1, DBI, CXCR3, DDIAS, EIF2AK1, NHEJ1,
GNAT3, CCR5, WNT3, CYP24A1, ZFAND6, PARP4, LPO, UGT1A9, GNRH1, GPR15LG, BECN1, VNN1, IL2RA, RAG1, POLB, UGT1A10, ORM1, NCKAP1, GFI1, CD70, BTBD17, SARM1, CCL23, TP53INP1, DDX3X,
IL10, SUPT5H, HSPA2, DENND5A, TOR1A, EDEM1, TSPAN2, MGST2, CHL1, GPS2, PLAU, DUSP7, OR6Y1, OR6B1, FOXJ1, MASP2, COL6A1, TXNL1, PPEF1, ADD1, MGLL, INPP5K, CDC34, GAD1, TRIB3,
TSPAN32, GTF2H5, AOX1, RDH8, UNC119, HCN1, CES1, IFNA4, ARHGEF2, OR10J3, SLC12A2, WNT3A, SCN2A, CD3G, DUSP1, RTP4, OR10G8, CDKN1A, HNF1B, NOX4, PRKACG, OR4C6, ACAA2, PXDN, TMX1,
HIF3A, MPV17, DAB2, PGLYRP3, KLHL6, PDCD7, PHF1, NOX1, OR52K2, AK7, NRG4, MAP2, UBQLN1, PSMC3, OR8B8, MLH1, CXCL12, HAS1, CTC1, ABCF3, UGT2B4, OR8K5, RECQL, RBMX, NKX6-1,
TAS2R10, OR8H2, NR1H3, ANXA11, SGK2, OR1A2, RIPK2, ABCA2, SCFD1, UGT2B7, PMAIP1, OR52J3, APBB1, IRAK3, STT3B, RAPGEF3, MATK, MMS22L, SLC2A8, HMGN1, CUX2, HK2, GART, ATP6V0D1, MSH6,
WNT7A, NRG1, KCNJ2, TRPC3, TERF1, RNASEH2A, INHBB, CD28, OR51M1, ATRIP, SLC30A8, CFB, APTX, NOD1, BCL10, OR5H1, PPM1E, CRP, TNMD, PRCP, CXCL13, CLU, F2RL1, IREB2, TRIM27,
C2CD5, INPP5F, DNAJA3, APOL2, CLEC3B, RHO, TGIF1, LIMK1, DUSP4, NOD2, P2RX7, OR3A1, GNAT1, P4HB, DYNAP, OR7D2, RYR1, RAB13, CTSV, TRPV4, PMVK, IL17B, TACC3, INO80C, IK,
RAD51C, PSMA4, OR4S2, PAX9, SRPK2, BDH1, TAOK3, LIPG, RALB, APLN, ELK1, IFITM10, S100A7, SMAD5, ADGRE2, GNLY, RGR, ANKRD1, OR12D3, XPC, CHI3L2, DNAJC3, PRLH, TBXA2R, DHX36,
HMGCL, SCRIB, PARP16, SSC5D, FZR1, ANXA5, SAMHD1, INSRR, MMP15, UQCRFS1, DLG1, UTS2, GPD1, POU3F2, CD163, PRKCQ, WDR33, MARCO, AKR1C4, BATF3, AKT1S1, NSMF, KCNK18, CRNN, AATF,
HCRTR1, IL36R, AMFR, NAMPT, GNGT2, UGT2B28, SDR16C5, BCL2A1, CLK2, AFG3L2, DEFB126, RFC4, CD80, DPEP1, OR6K2, TUBB, DCUN1D3, OR51L1, TRIP13, VEGFB, NGF, KDM4A, CIDEA, ERCC4, INTS3,
UBR1, STYK1, CTSL, PTPRM, CXCL9, IL36B, ATP1B1, WNT11, TRAF7, TERF2, WNT2, GUCA1C, TNFSF13B, PSMD4, C1QB, WFDC12, BRINP2, SAA2, RIGI, CCNB1, ULK1, ZC3H12A, NPNT, ACACB, AP5Z1,
SLC34A1, STAR, PHLDA3, PGLYRP2, CHEK2, NCOA3, HINFP, CFLAR, TP53, OR52D1, CLDN19, CEBPB, PIK3CB, PDPN, OLR1, UGT2B10, LSP1, SLC24A4, RBM11, MEF2C, CERS1, SMAD3, USP16, UCP3, OR7C2,
USP28, RASGRP1, CD4, MSRB1, TPH1, OSR1, BRINP1, LALBA, TCF12, BABAM1, CHIT1, GNG5, JUNB, IFNLR1, LILRA1, MUTYH, UCN3, OR10X1, CDKN2AIP, ATP2B2, HEY2, PLAA, OR8D4, RNF34, CCL1,
RAD51B, KCNMA1, NPS, FGF7, TAP1, ADAM8, STK39, SLC8A1, GAS6, XRCC3, OR2A2, MIA3, SCG2, CD19, CXCR5, BCL2L11, IGFBP7, PLK5, PRG2, CEP164, TSC1, IL18, SIKE1, TESC, CD1D,
ACOD1, PELI2, DHODH, PCLAF, ERP27, SHC1, GCLM, FGFR1OP2, XRRA1, DDRGK1, MNDA, OR11H1, ELOVL4, P2RY1, CADM1, KIR2DS4, PTPRCAP, OPRM1, CCL5, FCN3, NTRK1, PSMB5, PINK1, OR4S1, KIT,
ERN1, BCL2L1, OR56A1, RETN, HTR2B, OR2AP1, SOX2, PRDX2, SRP68, OR6A2, FOXA2, SOD2, TMEM161A, TNFRSF19, NDUFS2, OR4C16, OR10AD1, EIF2S1, SCNN1G, POLR3K, LEF1, KLRC2, C3AR1, SCX, OR2AG2,
S100A9, CEBPG, SRP14, KCNH2, TP53BP2, RNF169, OR2A25, COPS3, OTC, SERPINF1, SMAD2, FGF5, PRIMPOL, GPRC6A, CD1E, PARP2, CHAF1A, NEXMIF, HELQ, HRH2, OSMR, ANGPT2, BNC1, CD24, CCL14,
CFI, ERCC5, PLGRKT, GZMA, LGALS3, PSMD1, ATF6, SMAD9, S1PR4, SBSPON, SCARA3, DYRK2, INO80B, ZNF703, OR4B1, PCNA, BPIFB3, ADCY7, SOX9, PXK, PTGES3, ADNP2, EEPD1, TFDP3, BEST1,
LOXL2, MS4A2, ENPP3, TFAP2A, JUND, AGXT, TDP2, IFIT1, IL37, HAO1, TP53I11, SUMO1, ANGPTL7, CALR, ADAMTS4, PSMB2, RNF8, BCL3, OR4K17, ELOC, OR1G1, SH2D3C, RAET1E, POLD3, DUSP10,
PPP1R9B, SPRR3, IRF5, WWOX, INSIG2, NPC1, PPEF2, VIPR1, CNGA2, WNT8A, BIRC2, RRM2B, RAD23A, IRF3, SELENOS, EYA1, PPARG, ECM1, SLC16A1, IFNB1, TRH, MAPK13, OXR1, SOCS6, CRY1,
PAX2, OR4D11, COLEC12, NDOR1, MIP, REV1, TTR, SMPD1, AP5S1, IDH1, SMC3, CXCL2, VN1R4, RELA, OR3A3, ETS1, RPS3, HAS2, NOS3, RNF175, DERL3, FLT3, NSMCE3, SELPLG, MAPKAP1,
BBS9, OR8D1, PPP2CA, BFSP2, DHCR24, VANGL2, BHMT, OR1D2, NDUFA6, FOXN1, WIPF3, IFNL4, NR4A1, BDNF, KRT6A, NQO1, LRP8, FGF9, TIPARP, CORO1B, TAOK1, OR52B4, HSPA1L, ALOX15, KAT2B,
TINAG, CPEB1, DAG1, AQP8, IFNGR1, ABCF1, OR51F2, PSG3, GPR173, GBP3, GRK1, PSME4, BCL6, LPL, TOPBP1, S100P, OR10C1, ACHE, MAPK8IP2, HRG, HSF1, PSMA8, ITGA6, LOC102725035, APOBEC3F,
PROS1, RAD17, NUDT1, BCLAF1, CCRL2, SLC22A7, ITGAD, FABP3, IFNAR1, CAPN3, IGHMBP2, DAPK3, FOS, GNB3, KLF9, CRIPAK, CASP2, SYNGAP1, SOS1, ST6GAL1, TNK1, KIR3DS1, DEFA6, TP63, BPIFA1,
CLEC4C, MSX2, SH2D3A, AMPD1, P2RX1, OR1K1, IER3, APP, POLA1, NMUR2, PSMF1, RFC5, SELP, UCN2, UBA7, ACD, TARDBP, RET, PDE1A, DTX4, SRPX, CXCL3, NCR2, POLD1, AKR1C2,
IL4R, DUSP28, UMPS, CD59, WNT10A, DTYMK, GPR55, ARG1, ADSS2, FGF4, KMT2D, ACSL1, KLF2, NCOA6, OR6T1, PPP5C, GJA10, WDR36, IL25, FOSL2, RPS27A, OTULIN, REC8, RBBP5, TUBA1B,
PELI1, MAPK8, ACTR3, ACTN4, TNNT2, NPFFR2, BCKDHB, MGMT, PSMD6, FRS2, GIP, ALDH3B1, AXL, CCNK, TAF2, HNRNPA0, OR8D2, DEFB113, F11, SCARA5, COMT, HMGCS1, RDH11, CCNO, ATP23,
UBC, CCL19, MEIS2, CITED4, KRT1, PCBP2, APCS, CCR1, LAMTOR2, ATP7B, LGALS3BP, PRKCI, RNASE4, SMPD4, DMBT1, OR6S1, STC1, TAS2R38, NFKB1, GP1BB, OR8J1, HLA-DQA2, OR2A12, GSS, FOXF1,
GJA1, REG3A, OR10H2, DNAJB9, PRDX6, CRHR2, PIN1, NPAS1, IL18R1, UBE4B, IVL, CRYBB2, PDK4, CER1, CHP1, ICAM1, IL5RA, STAT2, KCNJ11, ATRN, CCT5, SLC22A8, CHEK1, RAP1A, OXTR,
PSMD2, SYNDIG1, OR51E1, UBE2V2, EYA4, TPH2, PLOD1, WFDC1, CHD1L, USF1, CXCR2, CREB1, TXNDC8, WAPL, RPN2, RAD23B, OR4F21, SHH, SST, SLC7A11, TSC22D3, SSH1, SEMA7A, OR6C2, ATP5MC2,
CELSR1, NPPA, MECOM, VPS4B, ALAD, RAB3A, OR8B12, TSPYL2, NFRKB, TGFB1, ASF1A, ADCYAP1R1, RECQL4, QRFPR, TENM1, OR5M8, IRF1, PRKCB, TNFSF8, HTN3, CXCL1, IL1RN, NFKBIA, PTTG1, OR5F1,
PADI4, UBR2, STAB2, REN, EGFR, CIAO3, PPP1CC, IRF7, SERPINF2, IL36RN, CD86, HSPA6, BCL2L2, TIPIN, HSPE1, NUAK1, GTPBP1, OR52R1, TBCE, OR2T2, CD84, IL17A, IL20RB, ENDOG, NGFR,
IGF2R, KLF5, SMC5, RIMS1, STRA8, NREP, PELI3, MDC1, SSTR1, LGALS1, GTSE1, SCNN1D, TBK1, RAD18, SLC12A6, STRADB, POLR2A, NPAS3, ATG4C, RBX1, POLR1C, PRRT1, EMSY, RDM1, TRAF2,
PKD1, KRT16, PPT1, PSMA6, OPRK1, CD69, PRKCA, NPFF, TRPV3, SIGLEC1, PDK3, BACH1, DDX19A, GPR68, PPP1CB, PDCD5, TRIM15, POLK, CXCL8, LHX1, ATOH7, AHSA1, IFNL1, ACO1, CPS1,
CSAG3, FGFR3, TRIM62, OR7A5, HNRNPUL1, ASXL1, RPAIN, GTF2F1, RPA2, TOP2A, MYO3B, UGT3A2, OR2L5, MKNK2, ATG2B, TSC22D4, DDOST, SOX4, PRKACB, TRAT1, S100A16, KCNK4, BMAL2, CLOCK, ICOS,
ISG20, SFPQ, CD63, PYCR1, IDO1, STAB1, KAT5, LIF, APOL1, LDLR, CUL2, LRP1, ADAR, ITGB6, NFKBID, CSK, IL1B, FAS, GTF2H3, GNG12, PLA2G4C, LSM14A, HIKESHI, F9, TRIM32,
PDILT, GLRB, REL, APOE, GEM, CD180, UPP1, SLC26A6, RDH12, TPM1, EMP2, MACROD2, FYB1, SYF2, ATP2A1, OR10Z1, DEFB119, GPX7, GYS2, TLR7, TAS2R60, CHD2, MCM9, HDAC9, OR5P2,
PLA2G1B, GDAP1, TBC1D4, SLC22A12, RBM4B, MBTPS2, HTN1, OR2V2, CLEC10A, OTUD7B, CD68, MKNK1, OR8U1, MAGI2, DCDC2, ELOB, JUP, PTPRC, PF4, MSRB3, YTHDC2, HSP90B1, GNAI2, FKBP1A, IGLL1,
OR5T3, APRT, ADH7, TAF9, OR14I1, TYMS, AGAP3, TREX2, OR2T1, TNF, CPEB3, PRKD2, AFF3, CTNS, ZFP36, ARPC2, GJD3, MFN2, ABCB1, SFTPC, SSR1, STC2, ABRAXAS2, AK2, DEFA3,
DDX11, UBA1, SEC61A1, POLR2J, MT1F, ULK2, OR52L1, OR8B4, FGFR2, OR2G6, XCL2, CACNA1G, RAD54L, ISG15, MX1, CASP8AP2, RBM4, CCR4, OR4D10, GGT5, CEACAM8, ZNF443, IL22, MYO5A, SYT3,
SERPING1, CYP4F11, PRG3, DCLRE1C, RARA, RLBP1, MICB, TWIST1, FGA, HLA-DQB1, HCN3, CLEC4M, GUCY2D, ART1, FANCF, OR52A1, NUB1, ALYREF, PIAS3, HRAS, OR51B5, AQP4, KCNJ8, AIMP1, FBXO31,
RRAGC, RPA1, MAPK9, PGLYRP1, UBE2T, OR7D4, SLC23A2, THBS4, MIF, CYP1A2, FGF10, OR2B11, RAB11FIP5, OR13F1, DNAJC4, ZNF513, NOG, MUC5B, HTR6, NEURL1, DUOX1, OR14C36, ALDH1A2, SIN3A, SPACA3,
TACR1, PARK7, WIPF1, CCL25, AHCY, ADAM2, CAMK2B, AQP9, RB1CC1, C1QBP, DAB2IP, PSMB4, PPARGC1B, CAPZA2, CCS, TNFSF14, TJP1, HOMER1, FANCB, RRP8, RBM3, CAD, RFC2, BLMH, OR6C74,
PSIP1, SLC23A1, ASS1, PYCARD, INHBA, EXO5, NRL, RAET1L, PIK3C3, TOR1B, MEF2A, USH2A, SCAMP3, TFRC, ERBB3, ITGB4, IL26, RHNO1, SLC11A2, OR5H15, GPX6, ZBTB1, OR8J3, PSMD11, CACNA1C,
CCR8, F7, H2BC21, HP1BP3, PPP2CB, OR8U9, PLA2G5, MAPK1, GZMH, HSPA4, NCF1, ARPC1A, OR51A2, OR2T10, ADA, AKR1C3, YWHAG, PTGDS, MAPK14, ACSL6, ALS2, CDC42EP5, BMX, PELP1, ASCL1,
GABRG3, IL33, GLI3, RPS6KB2, RP1, RTN4RL1, POU5F1, BLK, TBX21, LOXL1, MMP2, TGFBR1, NDUFA13, SH3BP4, HMGB1, DUOX2, RPS27L, VTN, ARPP21, SLC5A5, STAC, GJB2, ACTR2, GSTM2, PRCD,
OR2T35, SLC25A25, OR2T3, THOC1, FGL1, TAB3, PAXX, COL1A2, OR4K15, IFNA6, TLR6, GDAP2, XIAP, TLR10, TIPE2, IL19, SAA4, ABHD12, PDE6D, XRCC5, ERCC3, FKBP4, PROCR, LST1, MYOG,
MAP2K1, NFX1, TMEM102, GPX2, SMPD2, TESMIN, HTR5A, IQGAP1, MYLK, PNMA1, HTR1A, PRKAR1B, PFN1, RFTN1, IRAK2, OR5D14, AZU1, ENO1, SDC4, ALKBH7, TATDN2, KCNC2, ACTC1, OR51T1, CLEC4D,
IGFBP5, SRPK1, ZACN, OR4C15, PDGFA, PNPT1, CLEC6A, FGFR4, RTN4RL2, CRX, GFAP, HSP90AA1, PROX1, FPR2, CDH8, SRP72, ENDOU, PRKRA, JKAMP, SFR1, HIF1A, UGT2B11, UBE2B, IFIT3, LTF,
FNIP2, MARCHF1, PANX2, PATE4, IL15, MAP3K2, CCND1, ITPR3, MMP7, ZNF366, ASTE1, KDM2A, MAP1LC3B, RBP2, WNT8B, SCGB1A1, DLX5, SESN2, SLC2A5, MNX1, SDF4, TONSL, MAPK15, TREM1, IFT88,
TBC1D5, FCGRT, EPAS1, AVPR1B, CD38, GCKR, SLC25A23, ADCY5, LIPA, ZMAT3, HBB, OR5AS1, UGT1A6, EIF2AK3, ATXN3L, RNF7, APOBEC3B, PTGER4, OR5B12, ARHGDIB, HLA-DOA, POLR2B, TRPC6, USP1, RAB6C,
CGRRF1, IGFBP4, P2RX2, MT1E, AKR1C1, HVCN1, OR5B21, RAX2, CNR1, IL21, CCL18, OR8K1, TWF2, SLC6A3, SRPRB, FKBPL, EPHX2, SLC6A1, H2AZ1, MMP24, ALDH1A3, SNW1, HMCN1, NOS1, GADD45A,
DNAJB4, ACER2, ADCYAP1, CNN2, CCKAR, KIN, CCL15, ABCG1, PLD1, MAS1, WDR45B, OR56A5, MALT1, CHIA, CCL22, OR4X2, GIGYF2, SRSF5, GLP1R, NOTCH2, ESCO2, ESR1, CPN1, ADCY8, DNAJB11,
FZD5, CD3E, UGT1A5, EEF1D, OR6C75, CD300C, LHFPL5, SEC31A, OR4D9, NPPC, ME1, MAP3K13, SERPINB13, NEK11, XPO1, OPRD1, TNFRSF14, NKX2-1, ELP1, GCG, OR4C12, OR51G2, WNT5A, APOD, TAT,
TMED10, VCAM1, ZNF830, TFAP4, WAC, ARHGEF19, OR7G2, TRIM28, IL12B, NEK6, FAAP100, RAB35, DSG1, HSBP1, NR1D1, TAX1BP1, ARSA, ABCA4, PML, LAMTOR1, PTGS2, ECT2, LCN2, CNGA3, OR2B6,
FOXM1, MTF1, GCK, ITIH4, CITED2, UNC13D, G6PC1, TAF1, SLAMF8, EXOSC5, EXTL3, GNB5, WNT4, OXT, LYST, ADAMTS12, GRIN2A, VAV2, SMYD3, KIR2DL3, POLR2C, BLNK, MASP1, OR1C1, HSPB7,
BCL2L10, RASGRP4, KCNJ10, COL16A1, POU2F3, XCR1, GAREM1, OR11H12, TGFBI, OR10H3, RASA4, NET1, LRRFIP1, CST4, GADD45B, LHCGR, AOAH, PSMD12, CD96, TGFB2, ADGRE5, CD164, TBKBP1, SLC1A2, HYAL3,
PGGT1B, ILRUN, MICALL1, CD48, CCL17, JAK2, CD44, MYH13, DEFB132, FOXO1, OR51A4, GRIK4, C5, OXSR1, OR10A5, TCEA1, DNAJB5, GAP43, WTIP, GPER1, UBE2U, GCM2, SPON2, EIF2B4, NFATC1,
CLDN3, IRGM, APOBEC1, MSTN, SUV39H1, PDE3B, ADCY3, GLUL, MMS19, IFNGR2, SLC6A4, GPR180, GPS1, OR5B17, NEK1, PCK1, WASL, MRE11, AVPR2, SIRT2, SLC10A3, RPE65, PTPRK, SIRT1, ABL1,
TMX4, PSAP, PLOD3, ATMIN, PTGIS, DDX60, DAB1, EIF2B5, PRDX3, OR1M1, TTN, SYP, PLPP4, STAT6, INTS7, WDR45, FBN1, VAV3, POLR2K, UBE2A, ST20, RHBDD3, PKD2, PKD2L2, NOCT,
GRAP2, OR1N1, EGR4, MYO6, NFKBIZ, GFY, KLF10, PRKD1, HYAL2, PALM, LILRB1, GPC4, TREM2, CCR10, TMC1, XPA, CASQ1, DEFB124, WNT9A, BMP7, EPHX1, GNB2, KIR3DL1, DNAJC15, CDH3,
PSMB1, LAMTOR4, IFITM2, UHRF1, OR51A7, OMA1, EPRS1, ASIC3, MAP2K2, KPNA4, RNASE7, PDGFRB, TLR1, SLC8A3, TAS2R39, MFAP4, OR56A3, PON2, DEFA4, SIGIRR, LOC102724334, CAPN10, WASF2, PIF1, OR4Q3,
PPM1D, OR11A1, PRKAR1A, OR5A1, TP53BP1, PDGFD, ADAMTS5, LAX1, CAMTA2, BPIFB1, COL4A1, PDE2A, APOM, DNAH1, CCL24, TAS2R3, MYOC, MGST1, CDC73, CYGB, PFKFB2, FBP1, TRPM1, ATP1A2, BATF,
STXBP4, PPP2R2A, XRCC4, CIDEB, PAK2, KIF14, OR13J1, TRPM2, FABP1, IQGAP3, DCBLD2, ADAMDEC1, RGS1, TRPM6, KIR2DS1, FABP4, SUSD4, LAMTOR5, RELB, EDEM3, ERAP1, RRAGA, PHLPP1, CIITA, PARG

Link: http://amigo.geneontology.org/amigo/term/GO:0050896
